TG(18:1(11Z)/20:5(5Z,8Z,11Z,14Z,17Z)/22:1(13Z))
Homo sapiens, Harmonizome dataset HMDB Metabolites of Enzymes

Link: http://www.hmdb.ca/metabolites/HMDB49622
Set type: metabolite
Association: protein-metabolite associations by manual literature curation
Measurement: association by literature curation

Genes (34):
MOGAT3, CPT1B, PNPLA4, DGAT2, MOGAT2, APOC3, CPT2, PNPLA3, PNLIPRP1, APOA5, LIPA, CETP, APOE, LIPF, LIPC, CD36, PNLIP, CEL, PLB1, APOA4, MGLL, SLC27A1, APOB, MTTP, LIPG,
CPT1A, PNLIPRP2, LPL, MOGAT1, CES1, LIPE, P4HB, APOA1, DGAT1
